forebrain dorsal/ventral pattern formation
Bos taurus, Gene Ontology annotations

The formation of specific regional progenitor domains along the dorsal-ventral axis in the developing forebrain.

Identifier: GO:0021798
Synonyms: forebrain dorsal-ventral pattern formation; forebrain dorsoventral pattern formation
Parent terms: is a dorsal/ventral pattern formation; part of forebrain regionalization
Aspect: biological process
Evidence codes: IEA electronic annotation

Genes annotated directly (1):
- SIX3 (SIX homeobox 3): involved in, IEA
